microRNA set: LRRC38
Species: Homo sapiens
Database: miEAA, miRTarBase mature

microRNAs (10):
- hsa-miR-1228-3p
- hsa-miR-329-3p
- hsa-miR-361-3p
- hsa-miR-362-3p
- hsa-miR-4713-5p
- hsa-miR-629-3p
- hsa-miR-6793-3p
- hsa-miR-6867-3p
- hsa-miR-8485
- hsa-miR-942-5p
